Organism: Rattus norvegicus
Source: miEAA, GO Annotations indirect mature

microRNAs (1):
- rno-miR-17-5p

microRNA set: interleukin-6 binding (GO:0019981)
